Compounds and their targets, DrugCentral
Organism: Pseudomonas aeruginosa (strain ATCC 15692 / PAO1 / 1C / PRS 101 / LMG 12228)

avibactam: Beta-lactamase (ampC; inhibitor; mechanism of action; pKd 6.18; enzyme)
azlocillin: Penicillin-binding protein (mrcA|pbpB|pbpC|pbpA|dacA|ponB; inhibitor; mechanism of action; enzyme)
aztreonam: Penicillin-binding protein 1A (mrcA; pIC50 5.48; enzyme)
cefiderocol: Penicillin-binding protein 1A (mrcA; inhibitor; mechanism of action; pIC50 6.07; enzyme)
clavulanic acid: Beta-lactamase (ampC; pIC50 6.1; enzyme)
fosfomycin: UDP-N-acetylglucosamine 1-carboxyvinyltransferase (murA; pIC50 4.98; enzyme)
sulbactam: Beta-lactamase (ampC; pIC50 4.57; enzyme)
tazobactam: Beta-lactamase (ampC; pIC50 6.09; enzyme)
